# cell-cell adherens junction

Organism: Mus musculus
Source: miEAA, miRPathDB GO Cellular component mature

microRNAs (2):
mmu-miR-544-3p, mmu-miR-1904
